Organism: Homo sapiens
Source: Probes & Drugs

Targets (7):
- ABCB11 (ATP binding cassette subfamily B member 11): biochemical pActivity 4.21
- CYP2C9 (cytochrome P450 family 2 subfamily C member 9): biochemical pActivity 4.82
- CCKAR (cholecystokinin A receptor): biochemical pActivity 4.61
- TBXA2R (thromboxane A2 receptor): antagonist; biochemical pActivity 8.0; cellular pActivity 7.58
- PTGDR (prostaglandin D2 receptor): biochemical pActivity 4.72
- PTGDR2 (prostaglandin D2 receptor 2): antagonist; biochemical pActivity 7.75; cellular pActivity 6.98; drug target
- DRD1 (dopamine receptor D1): biochemical pActivity 5.22

Compound: RAMATROBAN
